GO term: transposable element silencing by piRNA-mediated DNA methylation
Species: Rattus norvegicus
Database: Gene Ontology annotations
Description: A transposable element silencing mechanism mediated by Piwi-associated RNA (piRNA)-directed DNA methylation. This results in a heterochromatin assembly, a chromatin conformation that is refractory to transcription.
Identifier: GO:0141196
Synonyms: transposable element silencing by piRNA-directed DNA methylation
Parent terms: is a transposable element silencing by heterochromatin formation; is a gene silencing by piRNA-directed DNA methylation
Aspect: biological process
Evidence codes: IBA biological aspect of ancestor; IEA electronic annotation; ISO sequence orthology; ISS sequence or structural similarity

Genes annotated directly (5):
- Dnmt3c: involved in, IEA
- Tdrd9 (tudor domain containing 9): involved in, ISS; IEA; ISO
- C1h19orf84 (similar to human chromosome 19 open reading frame 84): involved in, IEA
- Dnmt3a (DNA methyltransferase 3 alpha): involved in, IEA; ISO
- Spocd1 (SPOC domain containing 1): involved in, IBA; ISO

Genes annotated directly: involved in, ISO (7):
Tdrd12, Mov10l1, Piwil2, Dnmt3l, Tdrd1, Tex15, Mael

Genes annotated directly: involved in, ISS; ISO (5):
Ddx4 Fkbp6 Piwil4 Spin1 Tdrd5
